Set: HAL-01
Species: Homo sapiens
Database: Harmonizome dataset Sanger Dependency Map Cancer Cell Line Proteomics
Description: cell line derived from B-Lymphoblastic Leukemia Tumour (Cell Model Passports, SIDM00289)
Link: https://cellmodelpassports.sanger.ac.uk/passports/SIDM00289
Set type: cell line
Association: gene-cell line associations by differential expression of genes across cell lines
Measurement: protein expression by mass spectrometry

Higher abundance (100):
- ACTL6A (actin like 6A)
- ACTL9 (actin like 9)
- APBB1IP (amyloid beta precursor protein binding family B member 1 interacting protein)
- APIP (APAF1 interacting protein)
- APPL1 (adaptor protein, phosphotyrosine interacting with PH domain and leucine zipper 1)
- BUB3 (BUB3 mitotic checkpoint protein)
- CGGBP1 (CGG triplet repeat binding protein 1)
- CKAP5 (cytoskeleton associated protein 5)
- CNTLN (centlein)
- CREB1 (cAMP responsive element binding protein 1)
- CTPS1 (CTP synthase 1)
- DAZAP1 (DAZ associated protein 1)
- DCK (deoxycytidine kinase)
- DENND6A (DENN domain containing 6A)
- DIAPH1 (diaphanous related formin 1)
- DUT (deoxyuridine triphosphatase)
- FAIM (Fas apoptotic inhibitory molecule)
- FAM107B (family with sequence similarity 107 member B)
- GABPA (GA binding protein transcription factor subunit alpha)
- GCA (grancalcin)
- GLRX (glutaredoxin)
- GPD1L (glycerol-3-phosphate dehydrogenase 1 like)
- GPHN (gephyrin)
- GTPBP1 (GTP binding protein 1)
- HMGB1 (high mobility group box 1)
- HMGB2 (high mobility group box 2)
- HPS6 (HPS6 biogenesis of lysosomal organelles complex 2 subunit 3)
- KBTBD11 (kelch repeat and BTB domain containing 11)
- KCP (kielin cysteine rich BMP regulator)
- KIF11 (kinesin family member 11)
- LEF1 (lymphoid enhancer binding factor 1)
- LIG1 (DNA ligase 1)
- LOC102723922
- LRRFIP1 (LRR binding FLII interacting protein 1)
- MAZ (MYC associated zinc finger protein)
- MBD3 (methyl-CpG binding domain protein 3)
- MEF2C (myocyte enhancer factor 2C)
- MFF (mitochondrial fission factor)
- MGMT (O-6-methylguanine-DNA methyltransferase)
- MKI67 (marker of proliferation Ki-67)
- MPP1 (MAGUK p55 scaffold protein 1)
- MTA2 (metastasis associated 1 family member 2)
- MYO18A (myosin XVIIIA)
- NCAPD2 (non-SMC condensin I complex subunit D2)
- NCAPG (non-SMC condensin I complex subunit G)
- NCAPH (non-SMC condensin I complex subunit H)
- NUBP1 (NUBP iron-sulfur cluster assembly factor 1, cytosolic)
- NUDT1 (nudix hydrolase 1)
- NUSAP1 (nucleolar and spindle associated protein 1)
- P3H2 (prolyl 3-hydroxylase 2)
- PAK2 (p21 (RAC1) activated kinase 2)
- PCBP3 (poly(rC) binding protein 3)
- PDLIM1 (PDZ and LIM domain 1)
- PFAS (phosphoribosylformylglycinamidine synthase)
- PFKL (phosphofructokinase, liver type)
- PIK3AP1 (phosphoinositide-3-kinase adaptor protein 1)
- PM20D2 (peptidase M20 domain containing 2)
- POP4 (POP4 ribonuclease P/MRP subunit)
- PPIH (peptidylprolyl isomerase H)
- PPP1CA (protein phosphatase 1 catalytic subunit alpha)
- PRDX1 (peroxiredoxin 1)
- PRMT6 (protein arginine methyltransferase 6)
- PSMB10 (proteasome 20S subunit beta 10)
- PSMB9 (proteasome 20S subunit beta 9)
- PSME1 (proteasome activator subunit 1)
- RAVER1 (ribonucleoprotein, PTB binding 1)
- RB1 (RB transcriptional corepressor 1)
- RFC2 (replication factor C subunit 2)
- RFC4 (replication factor C subunit 4)
- RNASEH2A (ribonuclease H2 subunit A)
- RNASEH2C (ribonuclease H2 subunit C)
- ROCK1 (Rho associated coiled-coil containing protein kinase 1)
- SLBP (stem-loop histone mRNA binding protein)
- SMC1B (structural maintenance of chromosomes 1B)
- SMC2 (structural maintenance of chromosomes 2)
- SMC4 (structural maintenance of chromosomes 4)
- SNX2 (sorting nexin 2)
- SP1 (Sp1 transcription factor)
- SPC24 (SPC24 component of NDC80 kinetochore complex)
- STIM2 (stromal interaction molecule 2)
- STMN2 (stathmin 2)
- TBC1D5 (TBC1 domain family member 5)
- TCF3 (transcription factor 3)
- TEX2 (testis expressed 2)
- THOC3 (THO complex subunit 3)
- TK1 (thymidine kinase 1)
- TMEM263 (transmembrane protein 263)
- TMSB4X (thymosin beta 4 X-linked)
- TOP2B (DNA topoisomerase II beta)
- TRIM72 (tripartite motif containing 72)
- TXNDC9 (thioredoxin domain containing 9)
- UBASH3B (ubiquitin associated and SH3 domain containing B)
- UBE2I (ubiquitin conjugating enzyme E2 I)
- UBR5 (ubiquitin protein ligase E3 component n-recognin 5)
- UHRF1 (ubiquitin like with PHD and ring finger domains 1)
- VPS39 (VPS39 subunit of HOPS complex)
- WASF2 (WASP family member 2)
- XRCC1 (X-ray repair cross complementing 1)
- ZHX2 (zinc fingers and homeoboxes 2)
- ZNF22 (zinc finger protein 22)

Lower abundance (99):
- ERLEC1 (endoplasmic reticulum lectin 1)
- SACK1H (scaffolding CK1 anchoring protein H)
- CCSER2 (coiled-coil serine rich protein 2)
- ABHD12 (abhydrolase domain containing 12, lysophospholipase)
- TMCO1 (transmembrane and coiled-coil domains 1)
- EMC7 (ER membrane protein complex subunit 7)
- SFXN4 (sideroflexin 4)
- HINT3 (histidine triad nucleotide binding protein 3)
- AK1 (adenylate kinase 1)
- RAB13 (RAB13, member RAS oncogene family)
- FNBP1L (formin binding protein 1 like)
- SLC39A10 (solute carrier family 39 member 10)
- RPL37 (ribosomal protein L37)
- NDUFB7 (NADH:ubiquinone oxidoreductase subunit B7)
- MRPL21 (mitochondrial ribosomal protein L21)
- COLGALT2 (collagen beta(1-O)galactosyltransferase 2)
- TPPP (tubulin polymerization promoting protein)
- DAP (death associated protein)
- ALMS1 (ALMS1 centrosome and basal body associated protein)
- REXO4 (RNA exonuclease 4)
- BET1L (Bet1 golgi vesicular membrane trafficking protein like)
- IKBKB (inhibitor of nuclear factor kappa B kinase subunit beta)
- TAF12 (TATA-box binding protein associated factor 12)
- SLC27A4 (solute carrier family 27 member 4)
- RPF2 (ribosome production factor 2 homolog)
- TAMM41 (TAM41 mitochondrial translocator assembly and maintenance homolog)
- PGRMC1 (progesterone receptor membrane component 1)
- MICAL3 (microtubule associated monooxygenase, calponin and LIM domain containing 3)
- STX12 (syntaxin 12)
- POFUT1 (protein O-fucosyltransferase 1)
- SCO2 (synthesis of cytochrome C oxidase 2)
- FAM120C (family with sequence similarity 120 member C)
- TMEM63A (transmembrane protein 63A)
- GNPDA1 (glucosamine-6-phosphate deaminase 1)
- EMC10 (ER membrane protein complex subunit 10)
- FUBP3 (far upstream element binding protein 3)
- ZNF385A (zinc finger protein 385A)
- GBA1 (glucosylceramidase beta 1)
- LOC105369341 (uncharacterized LOC105369341)
- SPNS1 (SPNS lysolipid transporter 1, lysophospholipid)
- PTPRC (protein tyrosine phosphatase receptor type C)
- TMT1A (thiol methyltransferase 1A)
- MRPL28 (mitochondrial ribosomal protein L28)
- TRIP11 (thyroid hormone receptor interactor 11)
- ANKS1A (ankyrin repeat and sterile alpha motif domain containing 1A)
- RAB11FIP5 (RAB11 family interacting protein 5)
- MTERF4 (mitochondrial transcription termination factor 4)
- ATP4A (ATPase H+/K+ transporting subunit alpha)
- TMED8 (transmembrane p24 trafficking protein family member 8)
- MAK16 (MAK16 homolog)
- FKBP2 (FKBP prolyl isomerase 2)
- TOR1AIP2 (torsin 1A interacting protein 2)
- MRPL45 (mitochondrial ribosomal protein L45)
- USP37 (ubiquitin specific peptidase 37)
- HSPA5 (heat shock protein family A (Hsp70) member 5)
- NOL12 (nucleolar protein 12)
- OR7E7P (olfactory receptor family 7 subfamily E member 7 pseudogene)
- PIP4K2C (phosphatidylinositol-5-phosphate 4-kinase type 2 gamma)
- ALB (albumin)
- KATNAL1 (katanin catalytic subunit A1 like 1)
- PLOD1 (procollagen-lysine,2-oxoglutarate 5-dioxygenase 1)
- RRAS (RAS related)
- SLC27A1 (solute carrier family 27 member 1)
- UTP15 (UTP15 small subunit processome component)
- TMEM132A (transmembrane protein 132A)
- CCDC175 (coiled-coil domain containing 175)
- FAF2 (Fas associated factor family member 2)
- TM9SF2 (transmembrane 9 superfamily member 2)
- EEIG2 (EEIG family member 2)
- MRPL55 (mitochondrial ribosomal protein L55)
- ZFC3H1 (zinc finger C3H1-type containing)
- EDN3 (endothelin 3)
- MORC4 (MORC family CW-type zinc finger 4)
- ORC1 (origin recognition complex subunit 1)
- PREB (prolactin regulatory element binding)
- TM9SF1 (transmembrane 9 superfamily member 1)
- NDUFAF5 (NADH:ubiquinone oxidoreductase complex assembly factor 5)
- FASTKD4 (FASTK mitochondrial RNA regulator 4)
- ACBD5 (acyl-CoA binding domain containing 5)
- DPM1 (dolichyl-phosphate mannosyltransferase subunit 1, catalytic)
- MTERF3 (mitochondrial transcription termination factor 3)
- NDUFA12 (NADH:ubiquinone oxidoreductase subunit A12)
- ETS1 (ETS proto-oncogene 1, transcription factor)
- VAMP2 (vesicle associated membrane protein 2)
- DHTKD1 (dehydrogenase E1 and transketolase domain containing 1)
- TIMM10 (translocase of inner mitochondrial membrane 10)
- ALG1 (ALG1 chitobiosyldiphosphodolichol beta-mannosyltransferase)
- HSBP1 (heat shock factor binding protein 1)
- ARHGAP30 (Rho GTPase activating protein 30)
- PTPN18 (protein tyrosine phosphatase non-receptor type 18)
- HLA-E (major histocompatibility complex, class I, E)
- ITPR2 (inositol 1,4,5-trisphosphate receptor type 2)
- CAMK4 (calcium/calmodulin dependent protein kinase IV)
- PDZD11 (PDZ domain containing 11)
- TMEM201 (transmembrane protein 201)
- MOGS (mannosyl-oligosaccharide glucosidase)
- VMA12 (vacuolar ATPase assembly factor VMA12)
- OCIAD1 (OCIA domain containing 1)
- AXL (AXL receptor tyrosine kinase)
